Disease: cardiomyopathy
Species: Homo sapiens
Database: Alliance of Genome Resources disease annotations
Description: A heart disease and a myopathy that is characterized by deterioration of the function of the heart muscle.
Identifier: DOID:0050700
Synonyms: cardiomyopathies; cardiomyopathy with or without skeletal myopathy; Myocardial Disease; Myocardial Diseases; Myocardiopathies; Myocardiopathy
Parent terms: is a heart disease
Child terms with annotated genes: Keshan disease (3); Danon disease (1); intrinsic cardiomyopathy (404); neurodevelopmental disorder with cardiomyopathy, spasticity, and brain abnormalities (1); adult-onset myofibrillar myopathy 2A (6); mitochondrial DNA depletion syndrome 12a (1); Sengers syndrome (6); mitochondrial DNA depletion syndrome 12b (4); congenital myopathy 5 (1); autosomal recessive limb-girdle muscular dystrophy type 2D (2); linear skin defects with multiple congenital anomalies 3 (1); Uruguay faciocardiomusculoskeletal syndrome (1); endocardial fibroelastosis (18); endomyocardial fibrosis (6); Kearns-Sayre syndrome (1); systemic primary carnitine deficiency disease (1); extrinsic cardiomyopathy (66); myocarditis (59); Atrial Dilation and Standstill (2)
Further genes annotated only to more specific terms: 353
Evidence codes: IAGP association of genotype and phenotype; IDA direct assay; IEA electronic annotation; IEP expression pattern; IMP mutant phenotype

Associated genes (339):
- C5: implicated via orthology, IEA based on C5 (Rno)
- SHH: marker via orthology, IEA based on Shh (Rno)
- TNNI1 (troponin I1, slow skeletal type): implicated via orthology, IEA based on wupA (Dme)
- MFN2: marker via orthology, IEA based on Mfn2 (Rno)
- MBL2: implicated, IMP PMID:25482922; IAGP PMID:26745156
- SGCG: implicated via orthology, IEA based on Scgδ (Dme)
- MMP9: marker, IEP PMID:16681691
- IL18: implicated via orthology, IEA based on Il18 (Rno)
- ERBB3: implicated via orthology, IEA based on Egfr (Dme)
- DTNA: implicated, IAGP PMID:11238270
- XIAP: marker via orthology, IEA based on Xiap (Rno)
- MAPK1: implicated via orthology, IEA based on Mapk1 (Rno)
- NFKBIA: implicated via orthology, IEA based on Nfkbia (Rno)
- SH2B3: implicated via orthology, IEA based on Sh2b3 (Rno)
- NOTCH1: marker via orthology, IEA based on Notch1 (Rno)
- JPH3: implicated via orthology, IEA based on jp (Dme)
- MYH15: implicated via orthology, IEA based on Mhc (Dme)
- NUCLEOLIN: marker via orthology, IEA based on Nucleolin (Rno)
- PRKN: implicated via orthology, IEA based on park (Dme)
- TNNI3: implicated via orthology, IEA based on wupA (Dme)
- GSK3B: implicated via orthology, IEA based on Gsk3b (Rno)
- MKI67: implicated via orthology, IEA based on Mki67 (Rno)
- SRF: implicated, IDA PMID:12874181
- ACE: marker via orthology, IEA based on Ace (Rno)
- P2RY12: implicated, IMP PMID:20431845
- NOS2: marker via orthology, IEA based on Nos2 (Rno)
- OLR1: implicated via orthology, IEA based on Olr1 (Rno)
- UTS2: marker, IEP PMID:12791592 | marker via orthology, IEA based on Uts2 (Rno)
- PTGS2: implicated via orthology, IEA based on Ptgs2 (Rno)
- HMOX1: implicated, IMP PMID:23921302 | implicated via orthology, IEA based on Hmox1 (Rno)
- LRP1: implicated via orthology, IEA based on Lrp1 (Mmu)
- POMT1: implicated, IAGP PMID:22549409
- IFNG: implicated via orthology, IEA based on Ifng (Mmu)
- MIR21: marker via orthology, IEA based on Mir21 (Rno)
- SLC25A4: marker via orthology, IEA based on Slc25a4 (Rno)
- ICAM1: marker via orthology, IEA based on Icam1 (Rno)
- FXN (frataxin): implicated, IDA PMID:24705334
- AGTR1: marker via orthology, IEA based on Agtr1a (Rno)
- MYD88: implicated via orthology, IEA based on Myd88 (Rno)
- SGCD: implicated via orthology, IEA based on Scgδ (Dme)
- BCL2L1: implicated via orthology, IEA based on Bcl2l1 (Rno)
- PHACTR1: marker, IEP PMID:26098115
- KLF15: implicated via orthology, IEA based on Klf15 (Dme)
- PTGER3 (prostaglandin E receptor 3): implicated via orthology, IEA based on Ptger3 (Rno)
- CASP3: implicated via orthology, IEA based on Casp3 (Rno)
- MAPK8: marker via orthology, IEA based on Mapk8 (Rno)
- CAT: marker via orthology, IEA based on Cat (Rno)
- BRD4: marker via orthology, IEA based on Brd4 (Rno)
- NCAM1 (neural cell adhesion molecule 1): marker, IEP PMID:23462508
- ALOX5: implicated via orthology, IEA based on Alox5 (Rno)
- PDE2A (phosphodiesterase 2A): marker via orthology, IEA based on Pde2a (Rno)
- KLRC4-KLRK1: implicated via orthology, IEA based on Klrk1 (Rno)
- MYH3: implicated via orthology, IEA based on Mhc (Dme)
- SLC6A6: implicated, IAGP
- BLK: marker via orthology, IEA based on Blk (Rno)
- HFE: implicated, IAGP PMID:23861158
- CASP9: marker via orthology, IEA based on Casp9 (Rno)
- CXCL8 (C-X-C motif chemokine ligand 8): implicated, IAGP PMID:22537745
- SELP: marker via orthology, IEA based on Selp (Rno)
- SGCZ: implicated via orthology, IEA based on Scgδ (Dme)
- RELA: implicated via orthology, IEA based on Rela (Rno)
- MYH6 (myosin heavy chain 6): implicated via orthology, IEA based on Mhc (Dme)
- UCP2: marker via orthology, IEA based on Ucp2 (Rno)
- PFN4: implicated via orthology, IEA based on chic (Dme)
- IRAK1: marker via orthology, IEA based on Irak1 (Rno)
- NOS1: marker via orthology, IEA based on Nos1 (Rno)
- SLC2A4: marker via orthology, IEA based on Slc2a4 (Rno)
- NRG1 (neuregulin 1): marker via orthology, IEA based on Nrg1 (Rno)
- SCO1 (synthesis of cytochrome C oxidase 1): implicated via orthology, IEA based on SCO2 (Sce)
- LEMD2: implicated via orthology, IEA based on Lemd2 (Mmu)
- LEPR: marker via orthology, IEA based on Lepr (Rno)
- TNNI2: implicated via orthology, IEA based on wupA (Dme)
- S100B: marker via orthology, IEA based on S100b (Rno)
- PPP3CB: implicated via orthology, IEA based on Pp2B-14D (Dme)
- MYH2: implicated via orthology, IEA based on Mhc (Dme)
- UTS2R: marker via orthology, IEA based on Uts2r (Rno)
- MAP2K6: implicated, IMP PMID:15492008
- CASP12: marker via orthology, IEA based on Casp12 (Rno)
- PRKCB: implicated via orthology, IEA based on Prkcb (Rno)
- CXCL2: implicated via orthology, IEA based on Cxcl1 (Rno), Cxcl2 (Rno)
- JAK2: implicated via orthology, IEA based on Jak2 (Rno)
- CASP8: marker via orthology, IEA based on Casp8 (Rno)
- SOD1: implicated via orthology, IEA based on Sod1 (Rno) | implicated, IMP PMID:12668130; IDA PMID:19277497
- GSR: marker via orthology, IEA based on Gsr (Rno)
- GOT1: marker via orthology, IEA based on Got1 (Rno)
- LDB3: implicated via orthology, IEA based on alp-1 (Cel)
- PPARD (peroxisome proliferator activated receptor delta): implicated via orthology, IEA based on Ppard (Rno)
- MMP1: implicated, IDA PMID:12892382 | marker via orthology, IEA based on Mmp1 (Rno)
- NPR3: implicated via orthology, IEA based on Npr3 (Rno)
- TAFAZZIN: implicated via orthology, IEA based on Tafazzin (Mmu)
- IL36R: implicated via orthology, IEA based on Il1rl2 (Rno)
- GAPDH: marker via orthology, IEA based on Gapdh (Rno)
- BIRC8 (baculoviral IAP repeat containing 8): marker via orthology, IEA based on Xiap (Rno)
- OXT: implicated via orthology, IEA based on Oxt (Rno)
- PDLIM5: implicated via orthology, IEA based on alp-1 (Cel)
- CASR (calcium sensing receptor): implicated via orthology, IEA based on Casr (Rno)
- ATP7A: implicated via orthology, IEA based on Atp7a (Rno)
- ASAH2B (N-acylsphingosine amidohydrolase 2B): implicated via orthology, IEA based on CDase (Dme)
- TBX20: implicated via orthology, IEA based on H15 (Dme), mid (Dme)
- MIR320A: implicated via orthology, IEA based on Mir320a (Rno)
- ERBB4: implicated via orthology, IEA based on Egfr (Dme) | marker via orthology, IEA based on Erbb4 (Rno)
- CNR2: implicated via orthology, IEA based on Cnr2 (Rno)
- TIMP2: marker via orthology, IEA based on Timp2 (Rno)
- MYH1: implicated via orthology, IEA based on Mhc (Dme)
- CXCL5: implicated via orthology, IEA based on Cxcl6 (Rno)
- SMAD3: implicated via orthology, IEA based on Smad3 (Rno)
- SERPING1: implicated, IDA PMID:16942749
- CXCL1: implicated via orthology, IEA based on Cxcl1 (Rno)
- ECE1: marker via orthology, IEA based on Ece1 (Rno)
- CHIT1: marker via orthology, IEA based on Chit1 (Rno)
- VCAM1: marker via orthology, IEA based on Vcam1 (Rno)
- CRP: marker via orthology, IEA based on Crp (Rno)
- MIR26A1: marker via orthology, IEA based on Mir26a1 (Rno)
- GATB: implicated via orthology, IEA based on PET112 (Sce)
- MIR433 (microRNA 433): marker, IEP PMID:27698941
- KCNJ8: implicated via orthology, IEA based on Kcnj8 (Rno)
- C3: marker via orthology, IEA based on C3 (Rno)
- MAP1LC3A: marker via orthology, IEA based on Map1lc3a (Rno)
- RAD51: implicated via orthology, IEA based on Rad51 (Rno)
- MYL4: implicated, IAGP PMID:29080865; IMP PMID:29080865 | implicated via orthology, IEA based on Myl4 (Rno)
- ANXA1: implicated, IDA PMID:22924634 | marker via orthology, IEA based on Anxa1 (Rno)
- HSPA1A (heat shock protein family A (Hsp70) member 1A): marker via orthology, IEA based on Hspa1b (Rno)
- SLC9A1: implicated via orthology, IEA based on Slc9a1 (Rno)
- ATF3: marker via orthology, IEA based on Atf3 (Rno)
- KRAS: implicated via orthology, IEA based on Ras85D (Dme)
- JUP: implicated, IAGP PMID:10902626
- CFLAR: marker via orthology, IEA based on Cflar (Rno)
- TNC: marker via orthology, IEA based on Tnc (Rno)
- VCAN: marker via orthology, IEA based on Vcan (Rno)
- ASAH2: implicated via orthology, IEA based on CDase (Dme)
- IGF1R: marker via orthology, IEA based on Igf1r (Rno)
- PPARGC1A: implicated via orthology, IEA based on Ppargc1a (Mmu)
- SMAD4: marker via orthology, IEA based on Smad4 (Rno)
- ADAM10: marker via orthology, IEA based on Adam10 (Rno)
- BCL2: marker via orthology, IEA based on Bcl2 (Rno)
- IL1A: marker via orthology, IEA based on Il1a (Rno) | implicated, IDA PMID:8576926
- MYH8: implicated via orthology, IEA based on Mhc (Dme)
- HMGB1 (high mobility group box 1): implicated via orthology, IEA based on Hmgb1 (Rno)
- IL18BP: implicated, IDA PMID:19805173
- SMAD1: implicated, IDA PMID:15911698
- MB: implicated via orthology, IEA based on Mb (Rno)
- SOD2: implicated, IAGP PMID:15591282; IMP PMID:12668130
- SLC2A1: marker via orthology, IEA based on Slc2a1 (Rno)
- RAP1A: implicated via orthology, IEA based on Rap1a (Rno)
- SERPINA3: implicated, IMP PMID:7562495
- MIR210: marker via orthology, IEA based on Mir210 (Rno)
- SUV39H1: implicated via orthology, IEA based on Suv39h1 (Rno)
- GRK2: implicated via orthology, IEA based on Grk2 (Rno)
- SLC31A1: implicated via orthology, IEA based on Ctr1A (Dme)
- DES: implicated via orthology, IEA based on Des (Mmu)
- ADRB1: implicated via orthology, IEA based on Adrb1 (Rno)
- COL15A1: implicated via orthology, IEA based on Mp (Dme)
- STAT3: implicated via orthology, IEA based on Stat3 (Rno)
- ANK2: implicated via orthology, IEA based on Ank2 (Rno)
- GPX3: marker, IEP PMID:11043918
- ATP2A2: marker via orthology, IEA based on Atp2a2 (Rno)
- SLC4A1: implicated via orthology, IEA based on slc4a1a (Dre)
- IL10: marker via orthology, IEA based on Il10 (Rno)
- CREBBP: marker via orthology, IEA based on Crebbp (Rno)
- JPH4: implicated via orthology, IEA based on jp (Dme)
- TERT: marker via orthology, IEA based on Tert (Rno)
- NFE2L2 (NFE2 like bZIP transcription factor 2): marker via orthology, IEA based on Nfe2l2 (Rno)
- TNNT3 (troponin T3, fast skeletal type): implicated via orthology, IEA based on up (Dme)
- TGFB1: marker via orthology, IEA based on Tgfb1 (Rno)
- CXCR4: implicated via orthology, IEA based on Cxcr4 (Mmu)
- FAS: implicated via orthology, IEA based on Fas (Rno)
- ATP5F1B: marker via orthology, IEA based on Atp5f1b (Rno)
- QRSL1: implicated via orthology, IEA based on HER2 (Sce)
- BID: marker via orthology, IEA based on Bid (Rno)
- MYH7: implicated via orthology, IEA based on Mhc (Dme) | implicated, IAGP PMID:15556047
- DOC2A: implicated via orthology, IEA based on Rph (Dme)
- ADA: implicated via orthology, IEA based on Ada (Rno)
- XDH (xanthine dehydrogenase): implicated via orthology, IEA based on Xdh (Rno)
- TP53: marker via orthology, IEA based on Tp53 (Rno)
- ADIPOQ: marker, IEP PMID:21278397 | implicated, IMP PMID:23723143 | marker via orthology, IEA based on Adipoq (Rno)
- HDAC3: implicated via orthology, IEA based on HDAC3 (Dme)
- AGL: implicated via orthology, IEA based on Agl (Rno)
- ADIPOR1 (adiponectin receptor 1): marker via orthology, IEA based on Adipor1 (Rno)
- MYC: marker via orthology, IEA based on Myc (Rno)
- ARAF: implicated via orthology, IEA based on Raf (Dme)
- CXCL3: implicated via orthology, IEA based on Cxcl1 (Rno)
- UCP3: marker via orthology, IEA based on Ucp3 (Rno)
- BAG3: implicated via orthology, IEA based on bag3 (Dre)
- SPARC: implicated via orthology, IEA based on SPARC (Dme)
- MIR146B: marker via orthology, IEA based on Mir146b (Rno)
- GCG: implicated, IDA PMID:24125539
- KAT2A: implicated via orthology, IEA based on Gcn5 (Dme)
- MIF: implicated via orthology, IEA based on Mif (Rno)
- NPPA: implicated via orthology, IEA based on Nppa (Rno)
- BAX: marker via orthology, IEA based on Bax (Rno)
- AIFM1: marker via orthology, IEA based on Aifm1 (Rno)
- MYH4: implicated via orthology, IEA based on Mhc (Dme)
- MAPK3: implicated via orthology, IEA based on Mapk3 (Rno)
- APEX1: marker via orthology, IEA based on Apex1 (Rno)
- COA6: implicated via orthology, IEA based on COA6 (Sce)
- TSHR: implicated, IDA PMID:8796147
- NPPB: implicated via orthology, IEA based on Nppb (Rno)
- JPH1: implicated via orthology, IEA based on jp (Dme)
- BTG2: marker via orthology, IEA based on Btg2 (Rno)
- SORD: marker via orthology, IEA based on Sord (Rno)
- IL1B: marker via orthology, IEA based on Il1b (Rno)
- HSP90AA1: marker via orthology, IEA based on Hsp90aa1 (Rno)
- RAF1: implicated via orthology, IEA based on Raf (Dme)
- HLA-DRB1: implicated, IAGP PMID:19811437
- NRAS: implicated via orthology, IEA based on Ras85D (Dme)
- HSP90AA4P: marker via orthology, IEA based on Hsp90aa1 (Rno)
- IL36RN: implicated via orthology, IEA based on Il36rn (Rno)
- POLG (DNA polymerase gamma, catalytic subunit): implicated, IMP PMID:17310215
- SLC8A1 (solute carrier family 8 member A1): implicated via orthology, IEA based on Slc8a1 (Rno)
- PPP1R13L: implicated, IAGP
- HSP90B2P: marker via orthology, IEA based on Hsp90b1 (Rno)
- ERBB2 (erb-b2 receptor tyrosine kinase 2): marker via orthology, IEA based on Erbb2 (Rno) | implicated via orthology, IEA based on Egfr (Dme)
- BNIP3: implicated via orthology, IEA based on Bnip3 (Rno)
- RNU4ATAC: implicated, IAGP
- CCR2: marker, IEP PMID:15786508
- CX3CR1: marker, IEP PMID:15786508
- ATP2A1: implicated via orthology, IEA based on Atp2a1 (Rno)
- ARRB2: marker via orthology, IEA based on Arrb2 (Rno)
- ANKRD1: marker via orthology, IEA based on Ankrd1 (Rno)
- STAT1: implicated via orthology, IEA based on Stat1 (Rno)
- ACE2: implicated via orthology, IEA based on Ace2 (Rno)
- THBS1: marker via orthology, IEA based on Thbs1 (Rno)
- IL6: implicated via orthology, IEA based on Il6 (Rno)
- A2M (alpha-2-macroglobulin): marker via orthology, IEA based on A2m (Rno)
- SDHA: implicated via orthology, IEA based on SDH1 (Sce)
- SFRP2: marker via orthology, IEA based on Sfrp2 (Rno)
- RPH3A: implicated via orthology, IEA based on Rph (Dme)
- RHOA: marker via orthology, IEA based on Rhoa (Rno)
- AMN: implicated via orthology, IEA based on Amnionless (Dme)
- ACVR2B: implicated, IMP PMID:30765322
- ITGA7: implicated via orthology, IEA based on Itga7 (Rno)
- LUM (lumican): implicated via orthology, IEA based on Lum (Rno)
- PDIA3: marker via orthology, IEA based on Pdia3 (Rno)
- NFE2L1: marker via orthology, IEA based on Nfe2l1 (Rno)
- HRH3: implicated via orthology, IEA based on Hrh3 (Rno)
- IRF9 (interferon regulatory factor 9): marker, IEP PMID:25150882
- ACSL1: implicated via orthology, IEA based on Acsl1 (Mmu)
- RNLS: implicated, IDA PMID:21178975
- CFL1 (cofilin 1): marker via orthology, IEA based on Cfl1 (Rno)
- KLRK1: implicated via orthology, IEA based on Klrk1 (Rno)
- EDN1: marker via orthology, IEA based on Edn1 (Rno)
- MYH7B (myosin heavy chain 7B): implicated via orthology, IEA based on Mhc (Dme)
- LEP: marker via orthology, IEA based on Lep (Rno)
- BECN1: implicated via orthology, IEA based on Becn1 (Rno)
- PECAM1: implicated via orthology, IEA based on Pecam1 (Rno)
- TLR2: marker via orthology, IEA based on Tlr2 (Rno)
- MMP2: marker, IEP PMID:16681691 | marker via orthology, IEA based on Mmp2 (Rno)
- ATP6V0D1 (ATPase H+ transporting V0 subunit d1): implicated via orthology, IEA based on Atp6v0d1 (Mmu)
- PAWR: implicated via orthology, IEA based on Pawr (Rno)
- PIK3CG: marker, IEP PMID:29666415
- HRAS (HRas proto-oncogene, GTPase): implicated via orthology, IEA based on Ras85D (Dme)
- TNNT1: implicated via orthology, IEA based on up (Dme)
- MLYCD: implicated, IAGP PMID:10455107
- FADD: marker via orthology, IEA based on Fadd (Rno)
- NPY1R: marker via orthology, IEA based on Npy1r (Rno)
- SPARCL1: implicated via orthology, IEA based on SPARC (Dme)
- MCU: implicated via orthology, IEA based on mcu (Dre)
- AKT1: implicated via orthology, IEA based on Akt1 (Rno)
- KAT2B: implicated via orthology, IEA based on Gcn5 (Dme)
- H19: implicated via orthology, IEA based on H19 (Rno)
- SLC22A5: implicated, IAGP PMID:15487009
- CAST: implicated, IMP PMID:14519437 | marker via orthology, IEA based on Cast (Rno)
- ANGPT2: marker via orthology, IEA based on Angpt2 (Rno)
- FKBP1B: marker via orthology, IEA based on Fkbp1b (Rno)
- MAP3K7: marker via orthology, IEA based on Map3k7 (Rno)
- TNF (tumor necrosis factor): marker via orthology, IEA based on Tnf (Rno)
- H2AX: implicated via orthology, IEA based on H2ax (Rno)
- ANK1: implicated via orthology, IEA based on Ank1 (Rno)
- CXCL6: implicated via orthology, IEA based on Cxcl6 (Rno)
- SPHK2: implicated via orthology, IEA based on Sk1 (Dme), Sk2 (Dme)
- NOX1: marker via orthology, IEA based on Nox1 (Rno)
- NONO: implicated, IAGP PMID:31883306
- MYH13 (myosin heavy chain 13): implicated via orthology, IEA based on Mhc (Dme)
- JUND: marker, IEP PMID:30629164
- PLN: implicated via orthology, IEA based on Pln (Rno)
- HSP90B1: marker via orthology, IEA based on Hsp90b1 (Rno)
- SERPINE1: implicated via orthology, IEA based on Serpine1 (Rno)
- ATP5F1D: marker via orthology, IEA based on Atp5f1d (Rno)
- PRKG1: implicated via orthology, IEA based on Prkg1 (Rno)
- TNNT2: implicated via orthology, IEA based on tnnt2a (Dre), up (Dme)
- KLK1: implicated, IDA PMID:15117887
- CASQ2 (calsequestrin 2): implicated via orthology, IEA based on Casq2 (Rno)
- AGER (advanced glycosylation end-product specific receptor): marker via orthology, IEA based on Ager (Rno)
- TIMP4: marker via orthology, IEA based on Timp4 (Rno)
- ELAC2: implicated via orthology, IEA based on RNaseZ (Dme)
- PROCR: implicated via orthology, IEA based on Procr (Rno)
- AKT2: implicated via orthology, IEA based on Akt2 (Rno)
- MDM2: marker via orthology, IEA based on Mdm2 (Rno)
- MBL1P: implicated via orthology, IEA based on Mbl1 (Rno)
- PCNA: marker via orthology, IEA based on Pcna (Rno)
- NPPC: implicated via orthology, IEA based on Nppc (Rno)
- ADRB2 (adrenoceptor beta 2): implicated via orthology, IEA based on Adrb2 (Rno)
- PLD2: implicated via orthology, IEA based on Pld2 (Rno)
- EDNRB: implicated via orthology, IEA based on Ednrb (Rno)
- MAP3K5: marker via orthology, IEA based on Map3k5 (Rno)
- RPH3AL: implicated via orthology, IEA based on Rph (Dme)
- HIF1A: marker via orthology, IEA based on Hif1a (Rno)
- DGAT1: implicated, IMP PMID:21220706
- ADCY3: marker via orthology, IEA based on Adcy3 (Rno)
- ESR1: implicated via orthology, IEA based on Esr1 (Rno)
- PRKCD: marker via orthology, IEA based on Prkcd (Rno)
- IL1RN: implicated, IDA PMID:22649318
- CCR5: marker, IEP PMID:15786508
- PPARA: implicated via orthology, IEA based on Ppara (Rno)
- UCN: implicated via orthology, IEA based on Ucn (Rno)
- SPHK1: implicated via orthology, IEA based on Sk1 (Dme), Sk2 (Dme)
- CTNNB1: marker via orthology, IEA based on Ctnnb1 (Rno)
- NOS3 (nitric oxide synthase 3): implicated, IAGP PMID:25699607 | marker via orthology, IEA based on Nos3 (Rno)
- BAD: marker via orthology, IEA based on Bad (Rno)
- HSPA5: marker via orthology, IEA based on Hspa5 (Rno)
- CASP7: marker via orthology, IEA based on Casp7 (Rno)
- PPP3CC: implicated via orthology, IEA based on Pp2B-14D (Dme)
- TAB2: implicated, IAGP PMID:28464518; IAGP PMID:29700987
- CNR1: implicated via orthology, IEA based on Cnr1 (Rno)
- NDUFS1: implicated via orthology, IEA based on Ndufs1 (Rno)
- RRAGC (Ras related GTP binding C): implicated via orthology, IEA based on rragca (Dre)
- EGFR: implicated via orthology, IEA based on Egfr (Dme)
- GNAI2: marker via orthology, IEA based on Gnai2 (Rno)
- PDLIM7: implicated via orthology, IEA based on alp-1 (Cel)
- OPRD1: implicated via orthology, IEA based on Oprd1 (Rno)
- EP300: marker, IEP PMID:20375365
- JPH2: implicated via orthology, IEA based on jp (Dme)
- PPP3CA: implicated via orthology, IEA based on Pp2B-14D (Dme)
- COL18A1: implicated via orthology, IEA based on Mp (Dme)
- MIR30A: marker via orthology, IEA based on Mir30a (Rno)
- MIR145: marker via orthology, IEA based on Mir145 (Rno)
- TLR4: implicated via orthology, IEA based on Tlr4 (Rno)
- BRAF: implicated via orthology, IEA based on Raf (Dme)
- MIR30E: marker via orthology, IEA based on Mir30e (Rno)
- MYLK2: marker via orthology, IEA based on Mylk2 (Rno)
- PRKAA2: marker via orthology, IEA based on Prkaa2 (Rno)
- TEK: marker via orthology, IEA based on Tek (Rno)
- EDNRA: implicated via orthology, IEA based on Ednra (Rno)
- IL6R: implicated, IDA PMID:16056242
- CCL2: marker via orthology, IEA based on Ccl2 (Rno)
- AHR (aryl hydrocarbon receptor): implicated via orthology, IEA based on Ahr (Rno)
- MT-TL1: implicated, IAGP PMID:7906985
- PLCD1: implicated via orthology, IEA based on Plcd1 (Rno)
- DOC2B: implicated via orthology, IEA based on Rph (Dme)

Shown not to apply (1):
- HFE : not implicated, IAGP PMID:23861158
